# PMC5987482-12864 2018 4810 MOESM5 ESM.xlsx-Iso1 Up Down-Unnamed 30

Organism: Homo sapiens
Source: Enrichr library Rummagene signatures
Set type: gene sets mined from supplementary tables of open-access papers
Resource: https://rummagene.com/

Labelled up (1561):
ABAT, ABCA7, ABCB4, ABCC10, ABHD1, ABHD17C, ABLIM2, ABTB3, ACADS, ACD, ACE, ACER1, ACER2, ACOT4, ACP7, ACSF2, ACSF3, ACSM3, ACSS1, ACTA2, ACTN2, ACVRL1, ADAM11, ADAMTS1, ADAMTS13,
ADAMTS18, ADAMTS19, ADAMTS3, ADAMTS8, ADAMTSL1, ADAMTSL2, ADAMTSL3, ADAP2, ADCY7, ADGRB2, ADGRF5, ADGRG4, ADHFE1, ADIPOQ, ADPRH, ADRA1A, ADRA1B, ADRA2A, ADRB1, ADRB2, ADSS1, AFAP1, AGAP1, AGBL2, AGFG2,
AHCTF1, AIRE, AKNA, ALDH1A3, ALDH2, ALDOC, ALG1, ALG1L2, AMACR, AMH, AMIGO1, AMT, AMY1A, AMY1B, AMY1C, AMY2A, AMY2B, ANK1, ANKHD1, ANKHD1-EIF4EBP3, ANKMY1, ANKRD13A, ANKRD13B, ANKRD23, ANKRD24,
ANKRD31, ANKRD37, ANKRD42, ANKRD45, ANKRD50, ANKRD9, ANKS4B, ANO8, ANXA8, ANXA8L1, ANXA9, AOC2, AP3B2, APBA1, APBA3, APBB3, APCDD1, AQP3, AQP4, AQP6, AR, ARAP2, ARC, AREG, ARHGAP17,
ARHGAP20, ARHGAP21, ARHGAP23, ARHGAP24, ARHGAP33, ARHGAP42, ARHGDIB, ARHGDIG, ARHGEF28, ARID3A, ARL2, ARL2BP, ARMC5, ARMH3, ARNT2, ASB13, ASB16, ASB4, ASMT, ASXL3, ATOH7, ATP1B4, ATP2A3, ATP6V1B1, ATP6V1C2,
ATP8A2, ATP8B1, ATXN7L2, AUH, AZGP1, B3GALT4, B3GAT1, B3GNT9, B4GALNT1, B4GALNT4, B4GALT6, BAALC, BAG4, BAHCC1, BARHL2, BARX1, BBC3, BCL11A, BCL3, BEAN1, BEND7, BGN, BHLHE22, BICC1, BIRC3,
BMERB1, BMP8A, BMP8B, BMPER, BNC1, BNIP3, BOLA2, BOLA2B, BRAT1, BRD3OS, BRF1, BRICD5, BRINP2, BSPRY, BTBD19, BUB1B-PAK6, C1QTNF3, C1S, C4A, C4B, C4B_2, CABCOCO1, CABP5, CACNA1A, CACNA1H,
CACNA2D3, CACNB1, CACTIN, CAGE1, CALHM1, CAMK2B, CAMK2N2, CAMKMT, CAMKV, CAPN10, CAPN15, CAPN5, CARD6, CARD9, CARF, CASZ1, CAVIN4, CBX7, CBX8, CCDC102A, CCDC110, CCDC120, CCDC157, CCDC170, CCDC180,
CCDC39, CCDC73, CCDC87, CCDC88C, CCDC9B, CCNJL, CCNO, CCSER2, CCZ1, CCZ1B, CD70, CD74, CD8A, CD96, CDC14B, CDC14C, CDC42BPG, CDH1, CDH3, CDH4, CDHR3, CDK18, CDNF, CDX2, CEBPB,
CEL, CELSR3, CENPB, CENPI, CERKL, CERS4, CFAP221, CFAP251, CFAP299, CFAP53, CFAP61, CFAP65, CFAP70, CFAP90, CFD, CGREF1, CH25H, CHFR, CHIC1, CHMP6, CHRNA10, CHRNE, CHST2, CHST7, CHST8,
CHSY3, CHTF18, CIART, CIITA, CISH, CITED2, CKLF, CLDN15, CLEC7A, CLIC5, CLTRN, CLYBL, CMIP, CMPK2, CMTM4, CNGA1, CNNM2, CNTFR, CNTNAP1, COBLL1, COL25A1, COL5A2, COLEC12, COLQ, COMMD3,
COQ8A, CORO1A, CORO1B, COX6B2, CPEB1, CPED1, CPNE7, CPT2, CPTP, CPXM1, CR2, CRAT, CRB3, CRLF1, CRMP1, CRPPA, CRYAB, CRYBG2, CRYGS, CRYM, CSF1, CSGALNACT1, CSNK2A2, CSPG5, CTNND2,
CTSF, CTSK, CTU1, CUZD1, CXCL1, CXCL2, CXCL3, CYBB, CYP26A1, CYP26B1, CYP2D6, CYP2D7, CYP2R1, CYP2S1, CYP4F3, CYP8B1, CYRIA, CYSRT1, D2HGDH, DAPL1, DAPP1, DCBLD1, DCHS1, DCLK2, DDN,
DDX25, DECR2, DEFB1, DENND6B, DGKH, DGKZ, DHRS13, DHRSX, DIPK1B, DISC1, DIXDC1, DKK3, DLK2, DLL1, DLX2, DMRT2, DMRTA2, DNAAF11, DNAAF4, DNAH7, DNAI7, DNAJB5, DNAJC1, DNAJC25, DNAJC25-GNG10,
DNAJC5G, DNASE1L2, DND1, DNER, DNHD1, DNLZ, DNM3, DNMT3A, DOC2A, DOCK11, DOK3, DOP1A, DOT1L, DPH1, DPPA4, DPYSL4, DRC12, DSC1, DSC2, DUSP2, DUSP28, DUSP9, DVL3, DYDC1, DYNLRB2,
DYNLT2, DYRK3, EBF4, ECEL1, ECHDC3, ECT2L, EDA, EDEM3, EDNRB, EEF2KMT, EFNA3, EFNB3, EGFL7, EGFR, ELMO3, ELMOD3, EMC8, EMID1, ENDOV, ENGASE, ENHO, ENO4, ENOX1, ENTREP1, ENTREP2,
EPB41L1, EPDR1, EPHA6, EPHB3, EPHX2, ERAS, ERBB4, ERC2, ERCC6L2, ESRP1, ETAA1, ETNPPL, F8, F8A1, F8A2, F8A3, FA2H, FADD, FAM110B, FAM110C, FAM133A, FAM133B, FAM135A, FAM156A, FAM156B,
FAM162B, FAM167A, FAM184A, FAM20A, FAM216A, FAM43A, FAM50B, FAM78A, FAM86B1, FAM86B2, FANK1, FARP2, FBLN5, FBLN7, FBN2, FBRS, FBRSL1, FBXL16, FBXL8, FBXO15, FBXO41, FCSK, FDX2, FDXR, FER1L5,
FEZ1, FFAR2, FGD3, FGD4, FGF11, FGF12, FGF23, FHIP1A, FHIP1B, FICD, FIZ1, FMN1, FNDC1, FNDC4, FOXB1, FOXD3, FOXD4, FOXD4L1, FOXD4L3, FOXD4L4, FOXD4L5, FOXD4L6, FOXE1, FOXN4, FOXQ1,
FRAT1, FREM1, FRG2, FRG2B, FRG2C, FRMD4B, FRMD5, FRMD8, FRMD8P1, FRMPD2, FRMPD2B, FRY, FRZB, FSIP1, FSTL3, FSTL4, FUT2, FUT2BP, FXYD6, FXYD6P3, FZD4, G6PC2, GAA, GAB2, GAB3,
GAB4, GABBR2, GAL3ST4, GALNS, GALNT12, GALNT14, GALNT18, GAN, GARNL3, GAS2L1, GAS6, GAS7, GASK1A, GATA2, GBGT1, GBX2, GCOM1, GDF9, GDNF, GDPD5, GEM, GFI1, GFPT2, GFRAL, GGT1,
GGT2P, GGT3P, GGTLC1, GGTLC2, GGTLC3, GJA3, GJB5, GJC3, GKAP1, GLB1L2, GLIS2, GNB3, GNG7, GPC1, GPC3, GPLD1, GPM6A, GPM6B, GPR162, GPR37, GPR65, GPR83, GPR85, GPRASP1, GPRIN1,
GPSM1, GRAMD1C, GRAMD4, GREB1L, GRHL3, GRIK4, GRINA, GRIP2, GRK5, GSC, GSDMA, GSE1, GSTM2, GTF2A1, H2AC21, H2AC4, H2AC8, H3C13, H3C14, H3C15, HACD1, HACD4, HAGHL, HAND2, HAP1,
HAS2, HAS3, HAVCR1, HBEGF, HBQ1, HCN2, HCST, HDAC9, HECW2, HES7, HEXIM2, HEYL, HFE, HHIP, HIF3A, HK2, HLA-DRA, HLF, HMG20B, HMGCLL1, HMX2, HNRNPU, HOOK1, HOXB3, HOXC5,
HOXC6, HOXD3, HOXD4, HPCAL1, HPD, HRC, HRH1, HRH4, HS3ST3A1, HS6ST3, HSBP1L1, HSD11B2, HSD17B13, HSD17B14, HSF2BP, HSH2D, HTR3A, HTRA1, HYAL1, HYAL2, HYAL3, HYDIN, ICAM1, ICOSLG, IDH2,
IFFO1, IFIH1, IGDCC3, IGDCC4, IGFBP4, IGFL2, IGFL3, IGFL4, IGSF10, IGSF11, IGSF3, IGSF5, IGSF8, IGSF9, IKZF3, IKZF4, IL11RA, IL12A, IL15, IL15RA, IL18R1, IL1B, IL20RB, IL21R, IL22RA1,
IL23R, ILKAP, IMPA2, IMPDH1, IMPG2, ING2, IQCJ-SCHIP1, IRF5, IRS2, IRX5, ITGA11, ITGA8, ITGAX, ITPRID1, JADE1, JADE2, JAG2, JAK2, JAM2, JDP2, JHY, JMJD7-PLA2G4B, JPH1, JPH3, JUNB,
KCNAB3, KCNE3, KCNE4, KCNG3, KCNH2, KCNIP3, KCNK2, KCNK5, KCNQ5, KCTD17, KCTD19, KCTD21, KDF1, KDM8, KDR, KIAA1549L, KIAA1755, KIAA1958, KIF16B, KIF5A, KIRREL1, KLC2, KLF15, KLF17, KLF5,
KLF7, KLHDC9, KLHL2, KLHL26, KLHL3, KLHL6, KLRC4-KLRK1, KLRG1, KLRK1, KRABD3, KRT7, KRTCAP3, LACTB, LAMA1, LARGE1, LAYN, LBX2, LCE1B, LCE1C, LCE1E, LCE1F, LCOR, LEP, LGI2, LGR5,
LHX2, LIF, LILRA5, LIN7B, LINGO1, LIPT2, LIX1, LMBRD2, LMO2, LMTK1, LPAR2, LPAR4, LPAR6, LRCH1, LRCH3, LRP1B, LRP4, LRRC25, LRRC3, LRRC4, LRRC56, LRRC61, LRRC69, LRRC73, LRRC75A,
LRRC75B, LRRC8C, LSMEM1, LTBP2, LY6G5B, LY6K, LY96, LYG1, MACROD1, MAGEE1, MAGI2, MAK, MAML3, MAMSTR, MAN1C1, MAOA, MAOB, MAP1LC3A, MAP3K10, MAP3K12, MAP3K15, MAP4K2, MAPK11, MAPK15, MAPK4,
MAPK8, MAPK8IP1, MAPK8IP3, MAPRE3, MARK4, MAST1, MATN2, MATN3, MBD5, MBTD1, MC5R, MCRIP2, MCTP1, MCTP2, MCUB, MEFV, MEI1, MEIG1, MELTF, MESP1, MEST, MET, MFF, MFSD1, MFSD12,
MGAT4B, MGAT5B, MGST1, MICU2, MID1IP1, MIDEAS, MILR1, MIMS1, MINAR1, MIPEP, MKX, MLH3, MLKL, MME, MMP16, MNMIP1, MNX1, MOB2, MOB3C, MOSMO, MPG, MPIG6B, MPL, MPP7, MRGBP,
MRO, MROH1, MROH6, MROH8, MRPS6, MRTFB, MSH5, MSR1, MST1R, MT1X, MT2A, MT3, MTCL2, MTCL3, MTMR1, MTSS1, MTSS2, MUS81, MVB12B, MX1, MX2, MYB, MYBL1, MYCL, MYCLP1,
MYL10, MYLK, MYLK4, MYOM3, MYPN, MYRF, MYRIP, MYZAP, N4BP2L1, NAAA, NANOS3, NAPRT, NAT1, NAT2, NAV3, NCCRP1, NEB, NEBL, NECTIN1, NEK6, NFIX, NFKBID, NGEF, NHLH1, NHLH2,
NHLRC4, NIBAN2, NIPAL1, NIPAL2, NKD2, NKPD1, NKX2-1, NKX2-2, NKX2-3, NKX3-2, NLRP3, NMNAT3, NOCT, NOD1, NOG, NOL3, NOL4, NOS1AP, NOS3, NOTCH1, NOTCH3, NOTCH4, NOVA1, NOXA1, NPC1L1,
NR2C2, NR3C2, NR4A1, NR4A2, NR4A3, NR5A2, NR6A1, NRBP2, NT5E, NTM, NTRK2, NUDT16, NUDT22, NUDT8, NUTM2A, NUTM2B, NUTM2D, NUTM2E, NUTM2F, NUTM2G, NXNL2, NXPH2, NYAP2, OASL, OCEL1,
ODAD1, ODF4, OLFML2B, OLIG1, OPN3, OR1J1, OSR1, OVOL2, P2RX5, P4HTM, PACSIN1, PAK3, PAK6, PALD1, PALM, PAOX, PAQR9, PAX5, PAX7, PCDH1, PCDH11X, PCDH11Y, PCDH19, PCDH20, PCDHA10,
PCDHA7, PCDHA9, PCDHAC2, PCDHB10, PCDHB16, PCDHB9, PCIF1, PCSK4, PCSK9, PDE1B, PDE4C, PDE6B, PDGFC, PDGFRA, PDK1, PDK4, PDZD2, PDZD7, PDZK1, PDZK1P1, PDZRN3, PER3, PGF, PGK2, PGLS,
PGM5, PHACTR3, PHF2, PHLDB3, PHOSPHO2, PHRF1, PHYHIPL, PI4K2B, PIEZO1, PIK3CA, PIK3IP1, PILRB, PIP5K1B, PIP5K1C, PIPOX, PITPNM1, PJVK, PKDCC, PKIA, PKNOX2, PKP3, PLA2G4B, PLA2G4E, PLAC1, PLAGL1,
PLAU, PLCB2, PLCD1, PLCL2, PLEC, PLEKHA3, PLEKHG6, PLK3, PLPP2, PLXNA4, PMFBP1, PNKD, PNMT, PODXL, PODXL2, POLD1, POLN, POLR2M, POSTN, POU2AF1, POU2F2, POU3F1, POU6F1, PPARGC1B, PPEF2,
PPFIA4, PPM1L, PPM1M, PPM1N, PPP1R16A, PPP1R3C, PPP1R42, PPP1R9B, PPP2R2C, PPP2R3B, PPP3CA, PRB1, PRB2, PRB3, PRB4, PRDM10, PRDM13, PRDM6, PRDM7, PRDM8, PRDM9, PRELP, PREX1, PRH1, PRH2,
PRICKLE3, PRICKLE4, PRIMA1, PRKCB, PRKN, PRPH, PRPS1L1, PRR19, PRR27, PRR5, PRR7, PRRT1, PRRT4, PRSS1, PRSS12, PRSS2, PRSS27, PRSS3, PRSS35, PRSS3P2, PRSS53, PRSS8, PRUNE2, PRX, PRXL2B,
PRXL2C, PSMB8, PSMB9, PTK2B, PTPRS, PUDP, PXK, PXYLP1, R3HDML, RAB11FIP3, RAB19, RAB20, RAB27B, RAB33A, RAB39A, RAB39B, RAB3A, RAB3D, RAB40A, RAB40AL, RAB40B, RAB40C, RAB43, RABL2A, RABL2B,
RAC3, RAD9B, RAMP1, RAMP2, RANBP3L, RAPGEF4, RARB, RASAL1, RASL11B, RASSF7, RAX, RBM24, RBP4, RC3H1, RD3, RDH12, RDH16, RFK, RFX7, RGCC, RGS17, RGS20, RGS5, RGS7, RHBDL3,
RHCE, RHD, RHOF, RHOV, RIBC1, RIGI, RILP, RIMBP3, RIMBP3B, RIMBP3C, RIMKLA, RIMS3, RLN1, RLN2, RNASE1, RNF125, RNF128, RNF135, RNF144A, RNF180, RNF207, RNF208, RNF215, RNPEPL1, ROBO2,
ROBO3, ROM1, ROR2, RP9, RPS4X, RRM2, RSPH4A, RSPO3, RTN4R, RYR1, SACK1A, SACK1B, SACK1G, SAMD13, SAP30L, SCAI, SCARA3, SCARF2, SCN2A, SCN3B, SCN5A, SCN8A, SCN9A, SCUBE2, SCUBE3,
SDK1, SDR16C5, SEC24B, SEMA3D, SEMA4C, SEMA5B, SEMA6B, SERPINE1, SERPINF1, SERTM1, SFRP2, SFRP4, SFT2D3, SFTPB, SH3RF3, SHC3, SHF, SHISA4, SHISAL1, SIGLEC14, SIGLEC5, SIM2, SIRT3, SIRT5, SIX2,
SIX3, SKIDA1, SLAMF6, SLC10A4, SLC11A1, SLC12A9, SLC16A13, SLC16A7, SLC16A9, SLC1A1, SLC22A23, SLC22A4, SLC25A48, SLC25A51, SLC25A52, SLC26A11, SLC27A2, SLC27A6, SLC29A2, SLC2A10, SLC30A10, SLC30A4, SLC36A4, SLC37A4, SLC41A2,
SLC43A1, SLC43A2, SLC44A3, SLC45A4, SLC47A1, SLC47A2, SLC4A4, SLC4A5, SLC4A8, SLC5A5, SLC60A1, SLC66A2, SLC68A1, SLC6A9, SLC7A11, SLC7A2, SLC7A8, SLC9A2, SLC9A4, SLC9A5, SLC9A7, SLC9B1, SLCO2A1, SLCO5A1, SLIT1,
SLIT3, SMAD6, SMARCA1, SMCO4, SMTNL2, SNAI2, SNAPC2, SNED1, SNTG2, SOCS2, SORBS3, SORCS1, SOX15, SOX18, SOX6, SP140, SP140L, SP8, SPACA5, SPACA5B, SPATA18, SPATA2, SPATA2L, SPATA33, SPINK2,
SPNS2, SPSB1, SPSB2, SPTBN4, SPTSSB, SRGAP3, SRL, SRPX, SS18L1, SSH3, ST6GALNAC1, ST6GALNAC2, ST6GALNAC3, ST6GALNAC4, ST6GALNAC5, ST8SIA6, STAP2, STARD10, STARD5, STAT6, STC1, STIM2, STING1, STK32C, STOML1,
STON1, STON1-GTF2A1L, STX11, STX18, STX1B, STXBP1, STXBP6, SULT1A1, SULT1A2, SULT1A3, SULT1A4, SULT1C3, SULT1C4, SUMF1, SUN2, SUSD4, SVEP1, SYBU, SYCE3, SYCP2, SYDE1, SYNC, SYNDIG1, SYNGAP1, SYNGR4,
SYNPO2, SYT16, SYT3, TAF4, TAS2R19, TAS2R20, TAS2R30, TAS2R31, TAS2R33, TAS2R36, TAS2R43, TAS2R45, TAS2R46, TAS2R50, TAT, TBC1D10A, TBC1D16, TBC1D30, TBX19, TBX2, TBXT, TCF12, TCP10L, TEDDM1, TENM4,
TENT4A, TERF2, TESC, TEX11, TEX15, TEX22, TFDP1, TFDP3, TGFB3, TGFBR2, THBS3, THBS4, TIGD4, TLK1, TLN2, TLR3, TM4SF20, TMC5, TMC6, TMEM129, TMEM130, TMEM140, TMEM150C, TMEM176B, TMEM178A,
TMEM183A, TMEM183BP, TMEM184A, TMEM200B, TMEM217, TMEM217B, TMEM220, TMEM250, TMEM253, TMEM263, TMEM268, TMEM37, TMEM44, TMEM51, TMEM63C, TMEM74, TMEM74B, TMEM79, TMEM81, TMEM86A, TMEM87B, TMEM8B, TMTC2, TMUB1, TNFRSF19,
TNFRSF1B, TNFSF13B, TNNC1, TNS4, TOR4A, TOX, TP53I13, TPCN1, TPRG1, TRAF6, TRAM1L1, TRAPPC14, TREX1, TRIM34, TRIM47, TRIM7, TRPM3, TRPM8, TSLIG3C, TSPAN1, TSPAN11, TSPAN4, TTC21A, TTLL11, TTLL3,
TTYH2, TUB, TUBA8, TUBB3, TUBB4A, TULP4, TWF2, TXNRD3, UBE2F, UBR3, UBTD1, UCN, UNC5B, UNC5CL, UNC93B1, UNKL, UPK1A, UROS, USP20, USP35, USP51, UTY, UVSSA, VAMP5, VAV3,
VIPR2, VPS37A, VPS37D, VPS9D1, VSIG10L, WASH2P, WASH3P, WASH4P, WASH6P, WASHC1, WDR59, WDR72, WDR93, WFDC12, WIF1, WNK2, WNT10B, WNT11, WNT4, WWOX, XKR6, XRRA1, XXYLT1, YBX2, YES1,
YJEFN3, YY2, ZBTB18, ZBTB20, ZBTB39, ZBTB42, ZBTB47, ZBTB49, ZBTB7A, ZBTB7C, ZC3H6, ZCCHC12, ZCCHC18, ZCWPW1, ZDHHC1, ZDHHC15, ZDHHC23, ZDHHC8, ZFAND4, ZFAT, ZFP28, ZFP41, ZFP42, ZFP90, ZFPM1,
ZGLP1, ZKSCAN3, ZKSCAN4, ZMAT1, ZMYND10, ZNF107, ZNF117, ZNF174, ZNF180, ZNF202, ZNF205, ZNF208, ZNF25, ZNF263, ZNF296, ZNF354C, ZNF384, ZNF385B, ZNF385C, ZNF395, ZNF423, ZNF467, ZNF486, ZNF490, ZNF506,
ZNF518A, ZNF524, ZNF536, ZNF557, ZNF558, ZNF583, ZNF595, ZNF608, ZNF639, ZNF653, ZNF667, ZNF672, ZNF679, ZNF688, ZNF703, ZNF708, ZNF710, ZNF716, ZNF718, ZNF722, ZNF726, ZNF728, ZNF729, ZNF732, ZNF735,
ZNF821, ZNF846, ZNF878, ZNF880, ZNF90, ZNF91, ZNF99, ZNHIT2, ZSCAN4, ZXDA, ZXDB

Study: PMC5987482
